tRNA (guanosine-2'-O-)-methyltransferase activity (GO:0009020)
Mus musculus, miEAA, GO Annotations indirect mature

microRNAs (14):
mmu-miR-3085-3p, mmu-miR-3065-5p, mmu-miR-221-3p, mmu-miR-362-5p, mmu-miR-1928, mmu-miR-5125, mmu-miR-3470a, mmu-miR-222-3p, mmu-miR-292a-5p, mmu-miR-212-5p, mmu-miR-290a-5p, mmu-miR-3110-5p, mmu-miR-3087-3p, mmu-miR-3064-5p
